# Cebpa (CCAAT/enhancer binding protein alpha) (part 6 of 9)

Organism: Mus musculus
Source: UniBind robust binding sites
Method: ChIP-seq peaks with a well-placed motif match, within 1000 bases of a transcription start site; from most of the collection's experiments

Genes with a site, most supported first, continued:
Cdan1, ENSMUSG00000086416, Zc3h8, ENSMUSG00000086831, Gm14062, ENSMUSG00000085071, Fkbp1a, Defb26, Ttll9, Tspyl3, Plagl2, Asxl1, 2500004C02Rik, Bpifb5, Gm14215, Eif6, Gm16098, Ppp1r16b, Dhx35, L3mbtl1, Mybl2, Sdc4, Wfdc3, Spata2, Rae1,
Gm18917, Lime1, Snx16, Ect2, 1700125G22Rik, Mecom, Prkci, ENSMUSG00000083388, Gm42751, Gm43821, 1700017G19Rik, ENSMUSG00000105258, Pcdh10, 2610316D01Rik, 4930577N17Rik, Gm5103, Gm37170, ENSMUSG00000102510, Gm42899, Gm43805, Postn, Gm42607, Gm42608, Shox2, Gm37558,
Golim4, 4930589L23Rik, Rbm46, Btf3-ps12, Dclk2, Mir7011, Mex3a, S100a6, Tdrkh, ENSMUSG00000104646, Hmgb1-ps5, Mir7014, ENSMUSG00000095701, Gm18982, ENSMUSG00000053957, Cd101, ENSMUSG00000054379, Ptpn22, Rbm15, Aknad1, Ntng1, Gm43749, Dbt, Gm43823, Camk2d,
Gm43765, Gm43524, Ppa2, Gm43254, Gm567, Rpl9-ps8, Lpar3, 4930503B20Rik, Ifi44l, ENSMUSG00000105023, Bpnt2, Gm11795, ENSMUSG00000106355, ENSMUSG00000080663, Runx1t1, Lrrc69, Gm37355, ENSMUSG00000082649, Aco1, ENSMUSG00000095871, Fam219a, Shb, ENSMUSG00000086267, Ctnnal1, Gm12530,
Gm12593, Hsdl2, Gm12543, Mup7, Mup10, Mup11, Mup-ps16, Gm11481, Gm11480, Gm25391, Tnfsf15, Gm27046, Gm24468, Dynlt5, Elavl4, ENSMUSG00000084673, Cyp4a12a, Gm12951, ENSMUSG00000095676, Ccdc30, Foxj3, Ppie, Hpcal4, Gm22154, Mir6398,
Utp11, Hpca, Ptp4a2, Spocd1, Zcchc17, Snrnp40, Stx12, Gm13033, Slc9a1, Mir5122, Nr0b2, Pigv, Zpld2, ENSMUSG00000059291, Zfp46, Spata21, Ddi2, 4930455G09Rik, Pik3cd, Tmem201, ENSMUSG00000090057, Tmem278, Ints11, Cptp, Sema3c,
Agap3, ENSMUSG00000104190, Gm19088, Gm43776, Zfp512, ENSMUSG00000106950, ENSMUSG00000105136, Gm43505, Gm45495, ENSMUSG00000088646, Tlr6, Gm28865, Stap1, Uba6, ENSMUSG00000043618, Cxcl15, Btc, ENSMUSG00000106263, Gm42690, ENSMUSG00000088474, Spp1, Gbp9, ENSMUSG00000106438, Glmn, Rpap2,
Dipk1a, Crlf2, Gm26079, Mn1, Cryba4, Gm43246, Hnf1a, Cabp1, Tbx3, Ddx54, Rita1, Hvcn1, Gm43360, Hcar1, Mphosph9, Mtrfr, Chchd2l2, Eln, ENSMUSG00000107318, Gm15502, Zfp113, Mafk, ENSMUSG00000097559, Gm42501, Gm15708,
Gm42431, Polr1d, Gm43332, ENSMUSG00000106674, ENSMUSG00000107828, Pdk4, Asz1, Tnpo3, ENSMUSG00000104030, Gm43154, Ptn, Mir7670, Gm37527, ENSMUSG00000087766, Ccdc126, Gm44109, 5730596B20Rik, Hoxa7, Gm15054, 6430584L05Rik, ENSMUSG00000108260, Gm31520, Igkc, Ggcx, ENSMUSG00000107610,
Gm45145, ENSMUSG00000088849, Nat8f7, Nat8f3, Gm44417, Gkn3, Chchd6, Vmn1r41, Vmn1r44, ENSMUSG00000108784, Mitf, Prok2, Trnt1, Gm16433, Tada3, Arpc4, Creld1, Gm26982, Gm23527, Cacna1c, ENSMUSG00000093023, Gm44227, Gm43971, BC035044, Klrd1,
ENSMUSG00000083962, Itpr2, Cacng8, Gm9567, Gm15873, Kmt5c, Zfp787, Gm45841, Zik1, Zc3h4, Lipe, Nlrp4a, Map4k1, Eif3k, Fam98c, ENSMUSG00000099098, Klk9, Klk1b14-ps, Gm44646, Mybpc2, Gm44510, Atp10a, Gm45212, ENSMUSG00000097981, Agbl1,
Fanci, ENSMUSG00000108757, Prc1, Crtc3, Gm45845, ENSMUSG00000109383, ENSMUSG00000108861, Arnt2, ENSMUSG00000109037, Gm45200, Ints4, Clns1a, Rsf1os2, ENSMUSG00000109149, Gm37716, Gm3200, Or51r1, ENSMUSG00000086414, Akip1, ENSMUSG00000109749, Rassf10, 4930543E12Rik, Gm44652, Gde1, Knop1,
Iqck, Gm25217, Ldaf1, Gm27991, Aldoa, Cdiptos, Bckdk, Wdr11, C230079O03Rik, ENSMUSG00000109834, ENSMUSG00000084783, Tex29, F7, Tdrp, Gm21811, Polb, 7420700N18Rik, ENSMUSG00000097442, ENSMUSG00000109869, Saraf, ENSMUSG00000109880, Fgl1, Pcm1, Gm25309, Gm45576,
Neil3, Gm45445, Npy1r, Slc18a1, Zfp964, Rpl18a, Mvb12a, Tpm4, Tmem38a, Gm45714, Slc10a7, Gm45430, Scoc, Dnajb1, Pkn1, Misp3, Cacna1a, Tent4b, Gm39234, Gm22148, ENSMUSG00000089748, Zfp612, Cmtr2, ENSMUSG00000090039, Meak7,
ENSMUSG00000088233, Rhou, ENSMUSG00000089745, Gm17535, Mtmr2, Col5a3, Icam1, Ecsit, Gm39317, Dcps, AW551984, Gm35177, ENSMUSG00000110747, Gm47205, Gm47964, 2010007H06Rik, Pou2af3, ENSMUSG00000099213, Rab39a, Ube2q2, Isl2, Gm17226, Mpi, Stra6, Loxl1,
Bbs4, Lrrc49, ENSMUSG00000111147, Skor1, Aagab, Iqch, Gm36033, Dapk2, Mir190a, Rora, Rnf111, Rfx7, Gm7265, ENSMUSG00000098888, Gm39377, Htr1b, Rwdd2a, Gm47620, Tmed3, Ankrd34c, ENSMUSG00000065346, Xrn1, ENSMUSG00000097777, Rbp2, Cep70,
Gm38327, Gm28586, Gm36957, Inhca, ENSMUSG00000085168, Gm37563, Cpne4, Slc25a20, Shisa5, Cmtm8, Gm23323, Cdcp1, ENSMUSG00000110834, Akap4, Syp, Tbc1d25, 5730405O15Rik, Mir222, Mcts1, Gm15034, Idh3g, Ssr4, Gdi1, Lage3, ENSMUSG00000088278,
Gm14748, Tasl, ENSMUSG00000081796, Zc4h2, Hdac8, ENSMUSG00000099126, Uprt, Gm14882, Morc4, Prps1, Pak3, Alg13, Htr2c, Eif1ax, Pdha1, Tceanc, Gm38178, Gm29663, Terf1, Gm26418, Gm37591, Mir6896, 1110002O04Rik, ENSMUSG00000102762, Gm37265,
Cnot11, Tmem182, 4930521E06Rik, 9330175M20Rik, Stat4, ENSMUSG00000100202, Gm18829, ENSMUSG00000103822, Gm13754, ENSMUSG00000101387, Dnajb2, Mir6344, Mir6353, Gm19582, Gm15374, Ramp1, Gm19085, Mterf4, Gm28535, Gm53038, ENSMUSG00000101224, En1, Gm16081, C4bp, Gm37120,
Btg2, Ptpn7, Phlda3, Inava, Zfp281, ENSMUSG00000104291, Gm37470, ENSMUSG00000084557, Colgalt2, Rgs16, Xpr1, Soat1, Gm5049, 4930558K02Rik, Atp1b1, ENSMUSG00000095752, ENSMUSG00000096772, Sh2d1b1, Mpz, Sdhc, Alyref2, Igsf9, Tagln2, ENSMUSG00000055676, Acbd3,
Sde2, Pycr2, Cnih4, Wdr26, ENSMUSG00000103478, ENSMUSG00000103942, Gm37272, Gm37896, Gm38161, Mir3962, Gm10945, Lats1, ENSMUSG00000097007, Gm24343, Gm48844, Gm48854, Gm47760, ENSMUSG00000110737, ENSMUSG00000110967, Gm5421, Samd3, Nkain2, ENSMUSG00000111876, Ddo, ENSMUSG00000111131,
ENSMUSG00000111171, Gm47857, LOC100504180, Sh3rf3, ENSMUSG00000055958, Gm48074, Supv3l1, 4930507D05Rik, Gm48353, Atoh7, Gm32255, Gm46234, Ddt, Krtap12-24, Slc1a6, Mier2, Plppr3, Cnn2, Stk11, Midn, Gm15122, 4930486F22Rik, Timp3, Washc3, Mybpc1,
Scyl2, 1500026H17Rik, Gm48657, Gm47600, Ube2n, Nudt4, ENSMUSG00000089618, ENSMUSG00000112289, Gm6859, Gm10754, Gm18409, Ptprq, Nav3, Gm19005, Tmem19, ENSMUSG00000112711, Cand1, Grip1, Grip1os3, Gm9111, Cdk2, Dgka, Gm11947, Nipsnap1, Polm,
Aftph, ENSMUSG00000085665, Xpo1, Asb3, ENSMUSG00000085090, Gm12124, Mir146, ENSMUSG00000084307, Gm25296, Or2y1c, Gfpt2, Zcchc10, Carinh, ENSMUSG00000082180, Slc36a1, Gm12258, Zswim7, Ttc19, Hs3st3b1, Gm12313, Rpain, Trpv3, Hic1, Mir132, Mir212,
Liat1, Rflnb, Blmh, Ssh2, Tlcd1, Sarm1, Ift20, Tnfaip1, Tmem97, Rhot1, Ccl9, Myo19, Pigw, Septin4, Gm11505, Srsf1, Gm11508, Scpep1, Dgke, Spag9, Tob1, Hoxb5, Hoxb3, Hoxb3os, Cbx1,
ENSMUSG00000077285, Gm11939, Hap1, Aoc3, Aarsd1, Gm11659, Mettl2, Limd2, ENSMUSG00000075480, Icam2, ENSMUSG00000087259, Btbd17, Cd300ld3, ENSMUSG00000085651, Trim47, ENSMUSG00000056032, Afmid, Sgsh, Slc26a11, Gm11762, Tepsin, Ndufaf8, ENSMUSG00000085501, Fn3krp, Fn3k,
Gm26520, Kif3c, Asxl2, Sf3b6, Gm47391, Smc6, Gen1, Lratd1, Gm48584, Trappc12, Gm47948, Twist1, Prps1l1, Gm47374, Scfd1, Hectd1, Gm31447, Tmx1, ENSMUSG00000084463, ENSMUSG00000066457, Ppp2r5e, ENSMUSG00000073000, ENSMUSG00000112150, Exd2, Erh,
Slc39a9, Acot6, Gm47447, Eif1ad4, Gtf2a1, Gm10433, Gm53034, Gm20702, Asb2, ENSMUSG00000113722, Ccnk, Tedc1, Ighv9-3, Ighv1-58, Ighv1-68, Tasor2, Calm5, ENSMUSG00000113543, Larp4b, Arid4b, ENSMUSG00000113432, Gm48624, H4c17, H4c9, Vmn1r219,
ENSMUSG00000088030, Gm22013, ENSMUSG00000089749, Prl8a1, Prl2a1, ENSMUSG00000085620, Foxq1, Foxc1, ENSMUSG00000114329, Tes3-ps, Nsd1, Hnrnpk, Rmi1, Gm47942, Gm48396, ENSMUSG00000114663, ENSMUSG00000096212, ENSMUSG00000113626, Aopep, Gm49230, Zfp369, ENSMUSG00000113796, ENSMUSG00000086743, Polr3g, Mblac2,
Gm37708, Zfyve16, Gm15907, ENSMUSG00000099053, Gcnt4, Kdg4, Gm15287, Map3k1, Ncf2-rs, ENSMUSG00000088814, Itga2, Hmgcs1, Flnb, Gm41096, Fhit, Ngly1, Top2b, Gm21738, Ecd, Fam149b, ENSMUSG00000114937, Ppp3cb, 1810062O18Rik, Gm18276, Gm47907,
Zcchc24, ENSMUSG00000097002, ENSMUSG00000114553, ENSMUSG00000090305, Anxa8, Glud1, Tspan14, 4930527F14Rik, Gm41144, ENSMUSG00000082475, Gm15516, Chd8, Trav16d-dv11, Trav12-2, Trav5-2, Rem2, Gzmb, Cryl1, Gm5802, ENSMUSG00000114571, Defb47, Xkr6, Gm26225, Fbxo16, Ebf2,
Rhobtb2, Pdlim2, Gm4240, Kbtbd7, Pcdh9, Ednrb, Hs6st3, Stk24, Tm9sf2, ENSMUSG00000085615, Gm6254, Cplane1, Ugt3a2, Il7r, Gm49106, Gm49107, Gm2611, Cdh10, Gm5468, Myo10, Otulinl, Ankrd33b, Gm49214, Snord123, Gm22208,
BC048602, Fbxo43, Gm49262, Atp6v1c1, ENSMUSG00000097805, ENSMUSG00000115407, Tyw2, Gm7086, Ccn4, Ago2, Naprt, Grina, Apol10c-ps, ENSMUSG00000064409, Cbx6, Npcd, Rps19bp1, Mir6957, ENSMUSG00000116157, Cyp2d11, ENSMUSG00000098677, Cyp2d40, Cyp2d41-ps, ENSMUSG00000098695, A4galt,
Arfgap3, Mov10l1, Sco2, Lrrk2, ENSMUSG00000115699, Pced1b, Rarg, Copz1, Zfp385a, Ppp1r1a, Tvp23a, 1700003L19Rik, Rrn3, Ube2v2, ENSMUSG00000077350, Gm49595, Gsc2, Gm49580, Cdc45, Ufd1, ENSMUSG00000060811, Or2aj5, Klhl6, ENSMUSG00000088049, Crygs,
Masp1, Gm45338, P3h2, Apod, Rnf168, Lrch3, ENSMUSG00000116728, ENSMUSG00000096823, Btnl12, Tmem39a, Arhgap31, ENSMUSG00000095977, ENSMUSG00000094020, Gm22422, 4930453N24Rik, Gm9061, Gm45029, Gm49603, Adamts1, Krtap13-24, Gm49704, Gm49708, Gm49709, ENSMUSG00000116589, Dyrk1a,
Hmgn1, Fam3b, 3300005D01Rik, Dynlt1b, ENSMUSG00000116860, Wtap, Gm34567, ENSMUSG00000093429, Zfp54, Zfp994, Ndufb10, ENSMUSG00000076274, Rgs11, Phf1, Ggnbp1, Gm50295, Gm50316, ENSMUSG00000086534, ENSMUSG00000116414, Angptl4, Tap1, Psmb9, ENSMUSG00000083522, Gm20481, Gm52987,
H2-T24, Gm19807, Gm49834, Tnfrsf21, Gm20517, Bysl, Med20, Trem4, Gm16554, ENSMUSG00000117009, Hdgfl2, Pja2, 1700016K05Rik, Gm17097, Spast, Gm50020, Gm1976, Gm50074, Mir1893, Gm28529, Thoc1, Dsg2, Rmp24, Lims2, Map3k2,
Brd8dc, Slc4a9, Gm24401, Pcdhga6, Tmed7, Eif1a, ENSMUSG00000117429, ENSMUSG00000117411, Gm41724, Rbm22, Gm24504, Alpk2, Gm30094, Gm50119, ENSMUSG00000064706, 4930503L19Rik, Gm10532, Pias2, Gm18978, Gm7447, ENSMUSG00000118373, Rbfa, ENSMUSG00000117842, Gm50419, Aip,
Cabp4, Gpr152, Ccs, Ccdc87, Catsperz, Kcnk4, Fermt3, Naa40, Gm25855, Lrrn4cl, Gm50268, Ms4a19, Ms4a7, Gm28935, Ostf1, Nmrk1, Mir1192, Gm50114, Prkg1, Ch25h, Ifit3b, Tm9sf3, Entpd7, Fbxl15, Shoc2,
Bbip1, Gm50273, Gm31912, Gm17197, Vwa2, Pdzd8, ENSMUSG00000087355, Gm13217, Carlr, Il36a, Npdc1, Egfl7, Gm22675, Ddx31, Gtf3c4, Dolpp1, Ptpa, ENSMUSG00000086216, Stxbp1, ENSMUSG00000085087, Gm35202, Lhx2, Gm13584, Nek6, Gm13484,
Gm13535, Gm13546, Gm13580, Gm13577, Grb14, Mir7224, Gm13603, ENSMUSG00000088365, ENSMUSG00000064263, Sp3os, ENSMUSG00000052371, Ube2e3, Dusp19, Or4c117, Or4a76, Or4a78, Or4c12b, Or4c3, Ptpmt1, Pacsin3, ENSMUSG00000087018, Cstf3, Prrg4, Gm13913, Muc15,
ENSMUSG00000099470, Gchfr, Frmd5, Gm14086, 4930583P06Rik, ENSMUSG00000065851, Fgf7, Gm52974, Anapc1, Gm24451, Snord110, Adissp, Mavs, ENSMUSG00000083879, Gm36967, Dstn, ENSMUSG00000085127, Sec23b, Smim26, ENSMUSG00000001768, Gm14119, Csnk2a1, ENSMUSG00000089898, ENSMUSG00000089499, Norad,
Epb41l1, Src, Gm11451, Ift52, Hnf4a, Pltp, Slc35h1, A530013C23Rik, Nfatc2, Tcea2, Pex2, Il7, Gm16685, Fabp5, ENSMUSG00000102834, Mir466q, Eif5a2, 1700112D23Rik, Gm33051, ENSMUSG00000106584, Gm43205, Qrfpr, Gm5148, ENSMUSG00000092891, ENSMUSG00000103454,
Ufm1, Exosc8, Alg5, 4933417G07Rik, Aadacl2fm2, Gm37696, Gmps, Arl14, Etfdh, 4930579G24Rik, Gria2, 1700113A16Rik, Gm3764, Mtx1, Dcst2, Gm23723, Gm43712, S100a5, ENSMUSG00000104135, S100a10, ENSMUSG00000097515, Gm42463, Mcl1, ENSMUSG00000064796, Terc,
ENSMUSG00000094812, Nudt17, Chd1l, Gm43075, Hsd3b2, Gm43066, Dclre1b, Ap4b1, Gm43064, Gm42699, Csf1, ENSMUSG00000089664, Gm12524, Gm26358, Gm42457, Gm42893, ENSMUSG00000093054, Gm43300, Gm9353, Gm43607, Mettl14, Ndst3, Gm42514, Gm43210, Gm42837,
Gm42880, 4930539C22Rik, Cenpe, Dapp1, Ccn1, ENSMUSG00000099114, Gm37890, Tnni3k, Depdc1a, 2210414B05Rik, Fam110b, 1700123O12Rik, Gem, Cdh17, Rbm12b1, Slc26a7, Necab1, Mmp16, Cfap206, Lingo2, Gm12371, Rigi, Gm12402, Dctn3, Hint2,
Gm12503, Polr1e, Musk, Inip, Mup22, Mup-ps12, Mup16, Mup19, Gm11250, Bnc2, Slc24a2, Gm13282, Gm12655, Gm12656, Eqtn, Mysm1, ENSMUSG00000086251, Nfia, 0610025J13Rik, Dock7, Cc2d1b, Gm12743, Cyp4a12b, Cyp4a32, Rad54l,
Gm12828, Or10ak13, Zmym4, Rnf19b, Bsdc1, Ubxn11, ENSMUSG00000092812, ENSMUSG00000080474, Gm13006, Ldlrad2, Sh2d5, Pla2g2f, Sdhb, Fhad1, ENSMUSG00000094320, Pex14, Pgd, Ski, Mxra8, Mxra8os, Rnf223, Lrrd1, Gm6650, Gm43489, ENSMUSG00000095205,
Gm26648, Zfp513, Nkx3-2, Cd38, Smim20, Gm42478, Rfc1, Gm43004, 1700019F05Rik, Arl9, ENSMUSG00000106783, Gm42796, Gm43090, ENSMUSG00000093082, Ereg, Gm19610, Gm43039, Nup54, 1700016H13Rik, ENSMUSG00000097877, Pkd2, ENSMUSG00000099061, Gm29464, Gm43365, Gm42778,
Gm43353, Mir7229, Oasl1, Gm13822, Fbxo21, Hrk, Gm43274, Gm42866, Gm42907, Ubc, Tmem248, Gm42467, Caln1, Rcc1l, B230377A18Rik, Gm42731, Mir7035, Polr2j, Tmem184a, Snx8, Eif3b, Chst12, Fscn1, Rac1, Arpc1b,
Rasl11a, Gtf3a, ENSMUSG00000024437, ENSMUSG00000107271, Gm20488, B3glct, Col1a2, Gm43921, Gm20714, Tac1, Rnps1-ps, Samtor, Wnt2, Gm42584, ENSMUSG00000095596, Garin1b, Ccdc136, Flnc, Mest, Akr1b10, Slc37a3, Mkrn1, Gm10244, Gm4877, Rny3,
Zfp862-ps, Gsdme, Gm5306, Lsm5, Igkv15-103, Igkv1-99, Gm42720, Gm44186, Usp39, Gm37736, Eva1a, Bola3, Dysf, Add2, Efcc1, Gm44210, Isy1, Prickle2, A730049H05Rik, Nup50l, Rybp, Ppp4r2, Il5ra, Setd5, Ret,
Clec4a2, Gm29008, Mir3098, Gm38404, ENSMUSG00000076327, Klrb1a, Klrb1c, Klrc1, Gprc5d, Gucy2c, Mgp, Gm44106, Gm22792, Bmal2, Rdh13, Gm18973, Ppp6r1, Gm44878, Rasl2-9, Chmp2a, Obox4-ps2, Gm45409, Ercc1, Gm23099, Clasrp,
Relb, Apoe, Nectin2, Gm44658, ENSMUSG00000090075, Vmn1r181, Zfp61, Gm52980, Map3k10, Tbcb, Polr2i, Nfkbid, Tmem147, Tmem147os, Chst8, ENSMUSG00000108507, Zfp719, Gm44707, Kcnc3, ENSMUSG00000109491, Snord32a, ENSMUSG00000065628, Snord34, Mir5121, Tmem143,
Syngr4, ENSMUSG00000110060, Saal1, Mrgpra9, Gm45282, Gm29296, Gm6226, Mtmr10, Nsmce3, Selenos, Gm45081, Gm45080, 4833412C05Rik, Gm7627, Gm44690, Gm44946, ENSMUSG00000109028, ENSMUSG00000052629, ENSMUSG00000059146, Gm44639, Gm45718, 2900076A07Rik, Homer2, Mex3b, Gm44991,
ENSMUSG00000092071, Picalm, 2310010J17Rik, Gm44907, Rsf1os1, Dnajb13, Or52s1b, ENSMUSG00000052749, Gm21123, ENSMUSG00000089467, ENSMUSG00000108303, ENSMUSG00000108979, ENSMUSG00000108697, Gm10155, Gm25579, ENSMUSG00000108382, Kctd13, Maz, ENSMUSG00000000486, Gm44759, Gm45719, Gm45613, Spef1l, Paox, Or6ae1,
Scgb1c1, C330022C24Rik, Ccnd1, Gm49320, Gm45075, Mir7654, Gm45042, Gm44956, Spaca7b, Rasa3, Htra4, Tacc1, ENSMUSG00000084543, Brf2, Pofut3, Ppp2cb, Ubxn8, Tnks, Gm16793, Prag1, Gm38414, ENSMUSG00000081316, Helt, Cldn22, 1700001D01Rik,
Slc5a5, Eps15l1, Gm45779, ENSMUSG00000083922, Gm30329, Fbxw9, A230103J11Rik, Man2b1, Neto2, ENSMUSG00000074178, Zfp423, Nod2, Gm45765, Gm45766, ENSMUSG00000093005, Mt4, Mir138-2, Rrad, Gm33023, Ces2h, Gm45725, ENSMUSG00000064494, Lrrc36, Zdhhc1, 1110028F18Rik,
Mir140, Chst4, Exosc6, ENSMUSG00000084808, Map1lc3b, Mvd, Mc1r, Egln1, Gm45805, Tomm20, Ddi1, 1700019J19Rik, Izumo1r, Hephl1, Herpud2, Gm29642, Septin7, ENSMUSG00000097701, Nfrkb, ENSMUSG00000111166, Pate11, Vwa5a, Or10d3, Or10d1, Or10d1b,
Or10g7, Zfp202, ENSMUSG00000110992, Oaf, ENSMUSG00000111415, Nlrx1, Gm47230, ENSMUSG00000111241, Mir7086, ENSMUSG00000111669, Plet1, Mir34b, Btg4, Gm6981, Poglut3, Gm22304, Gldn, Dmxl2, Cib2, Hykk, Cyp1a1, Insyn1, ENSMUSG00000103486, Hexa, Gm5122,
Kif23, Calml4, 2300009A05Rik, Gm16759, Gm22455, ENSMUSG00000095868, Ciao2a, Vps13c, ENSMUSG00000098915, Bcl2l10, Gm47790, Pgm3, ENSMUSG00000100522, Spsb4, Slc25a36, Ppp2r3a, Gm7364, ENSMUSG00000099491, ENSMUSG00000099373, Mapkapk3, Rnf123, Gm23034, ENSMUSG00000025646, ENSMUSG00000106208, Dhx30,
Setd2, Gm43814, Gm33460, Csrnp1, Gm39460, Gm47092, Cck, Zfp105, Nkrf, Plac1, Prrg3, Mecp2, ENSMUSG00000083736, ENSMUSG00000084831, Stard8, Rps4x, Gm14854, Cox7b, Gm14983, Tceal8, Ripply1, Gm15012, Gm8199, Gm25107, Rs1,
Gm15202, Nhs, Txlng, ENSMUSG00000089471, Asmt, ENSMUSG00000102039, Gm37363, Gm37315, Smap1, Rab23, Cnnm4, Tsga10, Gm26805, Lipt1, Aff3, Chst10, Fhl2, Gm18303, Gls, Gm5975, Nemp2, Ccdc150, Aox3, Gm37760, Nop58,
Gm11576, Gm29640, Platr12, 4933402D24Rik, Mettl21a, Gm24788, Gm25832, ENSMUSG00000103307, Gm28112, Gm37930, Gm37931, Prkag3, Mir375, Gm15841, Abcb6, Sgpp2, Spata3, Ugt1a1, Glrp1, Gm28721, Cops8, ENSMUSG00000103978, Gm7967, ENSMUSG00000101297, Serpinb3a,
Serpinb3d, Gm15391, Serpinb8, ENSMUSG00000101791, Gm37772, Ccnt2, 2900009J06Rik, Gm38248, Mcm6, Ube2t, Tnnt2, Platr23, Gm24086, Nek7, Gm37777, ENSMUSG00000087627, Pla2g4a, Gm47995, Gm28610, 1700025G04Rik, Rgsl1, ENSMUSG00000077419, Rabgap1l, Gm31925, ENSMUSG00000092188,
Scyl3, Selp, F5, ENSMUSG00000105249, ENSMUSG00000104194, Pbx1, Fcgr4, ENSMUSG00000099119, Gm37065, ENSMUSG00000102187, Ifi205, Akt3, ENSMUSG00000086350, Gm38300, Kif26b, Gm24405, Gm36933, Nvl, Gm38332, ENSMUSG00000104419, 4930488B22Rik, ENSMUSG00000088562, ENSMUSG00000104507, Rps6kc1, Gm31373,
Irf6, ENSMUSG00000082247, Zbtb2, ENSMUSG00000112146, Fbxo30, Gm9797, Gm7525, ENSMUSG00000098635, Gm40603, Gm20655, ENSMUSG00000091367, Taar1, Gm18507, Echdc1, ENSMUSG00000110830, Rspo3, Rsph4a, Frk, Nr2e1, Mtres1, ENSMUSG00000075162, Hace1, Gm48787, ENSMUSG00000112327, Ddit4,
Prf1, Lrrc20, ENSMUSG00000085468, Bsg, Rnf126, Klf16, Lmnb2, Mir1191b, Ncln, Ankrd24, Zfp938, Gm4924, Gm47244, Nuak1, Gm47962, 4930463O16Rik, Gm19989, ENSMUSG00000065005, ENSMUSG00000111104, Elk3, Gm48718, Gm48427, Rlig1, Slc6a15, Ppp1r12a,
Gm23105, Taf7l2, Cnot2, Gm31593, 1700006J14Rik, Wif1, Gm4478, Gm50454, Gm48827, Mettl1, Eef1akmt3, Inhbe, R3hdm2, Atp5f1b, Snord59a, Ankrd52, ENSMUSG00000088393, ENSMUSG00000084280, ENSMUSG00000086839, Purb, Gm11992, Sec61g, Gm12066, Ccdc85a, Gpr75,
Ubtd2, Fbxw11, ENSMUSG00000085676, Gm12111, Rars1, 4930597A21Rik, Gm12160, ENSMUSG00000086686, Havcr1, 9930111J21Rik1, Or2y1, Flt4, Mir6919, ENSMUSG00000088205, Grm6, Hnrnpab, Sar1b, 9530068E07Rik, Shroom1, Gm74490, Gm22884, Gm12238, ENSMUSG00000089280, Wnt3a, ENSMUSG00000084145,
Rasd1, Map2k3os, ENSMUSG00000080912, Epn2, Gm12276, ENSMUSG00000055134, ENSMUSG00000088910, Aloxe3, Kcnab3os, Wrap53, Shbg, Senp3, Slc35g3, Zbtb4, Zfp3, Mis12, 9230020A06Rik, Xaf1, ENSMUSG00000106179, Scarf1, Crk, Doc2b, ENSMUSG00000087059, ENSMUSG00000024205, Nsrp1,
Mir423, Mir7653, Bltp2, Ksr1, Omg, ENSMUSG00000070354, Evi2a, ENSMUSG00000084969, Mir193a, Gm11417, Snord7, Rpl9-ps1, Wfdc21, Gm11437, ENSMUSG00000085044, ENSMUSG00000089508, Gm26439, Mir21a, Rnf43, Mir142b, Mir142, ENSMUSG00000018378, Gm11496, Nog, ENSMUSG00000085798,
Tom1l1, Gm9796, Mir3063, Gm29202, Gm22423, ENSMUSG00000099107, ENSMUSG00000099133, Kpnb1, Arl5c, Krtap1-5, Arl4d, Tmem101, Hrob, Gm11627, ENSMUSG00000085733, Arf2, Cdc27, Gm11662, Cyb561, Gm9910, Gm11706, ENSMUSG00000086078, Gm11656, Gm11697, ENSMUSG00000020624,
4732490B19Rik, Cd300a, Cdr2l, Srp68, Snhg20, ENSMUSG00000088529, Mir6516, Gm16045, Tk1, C1qtnf1, Eif4a3, Chmp6, Baiap2, Gm11767, Hgs, Arl16, Arhgdia, Gm28192, Tex19.1, ENSMUSG00000112615, Ttc32, Kcns3, Gm48606, Lamb1, Ccdc71l,
Snx13, ENSMUSG00000114141, ENSMUSG00000114135, ENSMUSG00000112258, Foxg1, Strn3, Gm7550, ENSMUSG00000096214, Clec14a, Gm24233, Lrr1, 9330151L19Rik, Gm49383, Gm48695, Cdc50b, Dbpht2, Zfp36l1, Gm47766, ENSMUSG00000049246, ENSMUSG00000084705, Zfyve1, Gm8385, ENSMUSG00000113681, Gm47817, Batf,
Gm805, Gpatch2l, Eif1ad17, ENSMUSG00000094635, Nrxn3, Gm47394, Gm47346, Rps6ka5, Trip11, ENSMUSG00000093579, Lgmn, Lyset, Moap1, Gm18501, Dlk1, ENSMUSG00000088294, ENSMUSG00000113088, Btbd6, Gm37838, Gm35413, ENSMUSG00000114017, Nid1, B230303A05Rik, Trgj1, Mir1896,
Zkscan4, H2bc15, Pom121l2, Gm11338, H2ac4, ENSMUSG00000106203, H4c2, ENSMUSG00000075029, Gm11340, D130043K22Rik, Ppp1r3g, ENSMUSG00000114647, F13a1, Gm47711, Gm47731, Gm48571, ENSMUSG00000113458, A330076C08Rik, ENSMUSG00000113492, ENSMUSG00000113987, Cap2, ENSMUSG00000114752, ENSMUSG00000114843, Ogn, Gm48052,
LOC139441153, S1pr3, 4833439L19Rik, Mxd3, Gm47071, Gkap1, Gm7712, Gm47254, Zfp595, Fastkd3, Mtrr, Gm36607, Zfp825, Gm49763, Gm47470, Slf1, 2210408I21Rik, ENSMUSG00000093106, F2r, Rps18-ps4, ENSMUSG00000114348, Tmem171, Gm48452, Cenph, Slc30a5,
Gm29502, Gm29341, Mir582, Gm48533, Gpbp1, Ndufs4, Paip1, Gm48342, Ptprg, Cfap70, Usp54, ENSMUSG00000099966, ENSMUSG00000095087, Kat6b, Comtd1, Polr3a, Tasor, Uqcc5, Frmpd2, Gm24998, Gm49202, Gm49192, Gm49137, Gm49004, Gm41148,
Gm49120, Gm48935, Gm48940, Or4k5, Trav6-7-dv9, ENSMUSG00000089469, Traj22, ENSMUSG00000115270, Haus4, Gm49747, Micu2, ENSMUSG00000097303, Cab39l, Setdb2, Cdadc1, ENSMUSG00000114948, Sgcg, Rp1l1, Prss52, 4930471C04Rik, ENSMUSG00000090785, ENSMUSG00000114396, Fndc3a, Rcbtb2, Pcdh17,
Gm9275, Gm23509, Gm18926, Lmo7, Mir6390, Gm53007, 4930524C18Rik, Gpc6, Tgds, Gm49071, Fgf14, ENSMUSG00000115093, Gm16311, Gm7666, Gm2245, Nipbl, Golph3, Cdh18, Zfp622, Gm49267, Mir7117, Gm49284, ENSMUSG00000084738, Osr2, Gm10384,
Gm3362, Slc25a32, Dcaf13, Gm16291, Gm33251, Emc2, Gm10373, Pkhd1l1, Gm19303, Eif3h, Gm9920, Col14a1, Derl1, Ntaq1, Klhl38, Ndufb9, Gm19510, Gm7708, Gsdmcl1, ENSMUSG00000116289, ENSMUSG00000116294, Fam135b, Trappc9, Gm7908, Jrk,
Them6, ENSMUSG00000100880, Gm28069, Gm3454, Tigd5, Parp10, Gm17271, Zfp7, Gm49527, 1110038F14Rik, Gm6506, Elfn2, Eif3l, Micall1, Kcnj4, Kdelr3, Cby1, Fam227a, Mief1, Pmm1, Cyp2d9, ENSMUSG00000099086, Cyp2d36-ps, ENSMUSG00000116338, Mcat,
Samm50, Ppara, Mir6958, ENSMUSG00000109770, Gm22045, ENSMUSG00000077443, Larp4, Gm27209, Gm49492, Smagp, Gm49499, Gm35853, Map3k12, Npff, Gm15835, Mettl22, Gm24927, Slc7a4, Fam246a, Dgcr2, Gm20518, Prodh, Eif2b5, Ephb3, Adipoq,
ENSMUSG00000116946, Ppp1r2, ENSMUSG00000116617, Gm49736, Gm46560, Gm49713, Wdr53, Fbxo45, 1700119H24Rik, 1600019K03Rik, Gm49728, ENSMUSG00000095033, Zbtb20, ENSMUSG00000081453, Alcam, Dcbld2, ENSMUSG00000086827, Cldnd1, Or5ac20, 1700022E09Rik, Gm25986, Gm49621, Robo1, Mir155, Gm10791,
Gm6278, Gm15965, ENSMUSG00000116782, Gm7860, Gm29805, ENSMUSG00000116947, ENSMUSG00000023795, Rnaset2b, Gm49721, Rnaset2a, Gm49673, Gm49964, Thbs2, ENSMUSG00000043801, Has1, Vmn1r236, Zfp53, Zfp13, Flywch2, Pdpk1, Abca17, Mrps34, Eme2, Tsr3, Gnptg,
Wfikkn1, Gm49741, Fkbp5, Slc26a8, Gm16195, Cpne5, Fgd2, Zfp871, Zfp811, Gm26693, Zfp763, Daxx, BC051226, H2-K2, Stk19-ps1, C4a, Ehmt2, Vars1, Clic1, Bag6, Gm23442, Ltb, Mir6973a, Gm22589, Mir6975,
ENSMUSG00000093516, ENSMUSG00000093921, Ddr1, Mir1894, ENSMUSG00000092457, Gm20545, H2-M10.1, Gabbr1, Or2h2, Ubd, Pla2g7, Slc35b2, Hsp90ab1, Gm25008, Gm16172, Mdfi, Gm15556, Treml4, Rftn1, Sult1c2, Ebi3, Fsd1, Rpl36, Mllt1, Gm49842,
Man2a1, Gm49940, ENSMUSG00000097282, Gm20703, ENSMUSG00000097154, Gm16519, Emilin2, Clip4, Cebpz, Ndufaf7, Cyp1b1, Cdkl4, Ppp1r21, Wac, ENSMUSG00000117536, Gm15328, Syt4, Sap130, Ercc3, 4930471G03Rik, Cystm1, Pcdhga8, Gm37165, Gm19100, ENSMUSG00000117674,
Pou4f3, ENSMUSG00000118002, Hsd17b4, Zfp608, Gm4221, Gm18739, Gm19519, ENSMUSG00000085977, Spink13, Gm50153, Gm50219, Gm31908, Mapk4, Gm9925, Smad2, St8sia5, ENSMUSG00000073532, Zfp236, Zfp407, Cndp1, Gm36608, Pitpnm1, ENSMUSG00000117845, Gm31166, Gm37376,
Dpf2, Gm42067, Cdc42bpg, ENSMUSG00000110298, Gm24452, Gm25894, Stx5a, Tex54, Tmem179b, Eml3, Rom1, Gm36913, Myrf, Pepf, Cd6, Ms4a4b, Gm38275, Or10q3, Gm50348, ENSMUSG00000046388, Gm50277, Pcsk5, ENSMUSG00000053279, Gm32750, Gm22144,
Insl6, Cd274, Ric1, Lipk, Mir107, Gm24006, ENSMUSG00000092994, Gm42723, Noc3l, Ubtd1, ENSMUSG00000118236, Twnk, Gm26085, Gm50302, Zdhhc6, Vti1a, Eif3a, Meig1, Pfkfb3, Il2ra, Itga8, ENSMUSG00000082307, Dpp7, Entpd2, C8g,
Fbxw5, Edf1, Tmem250, Gm20532, Dipk1b, Surf6, Gm25541, Gm13421, ENSMUSG00000085766, Gbgt1, Ak8, Slc27a4, Pip5kl1, ENSMUSG00000075405, 6330409D20Rik, Snora65, Angptl2, ENSMUSG00000105046, Psmb7, ENSMUSG00000083866, ENSMUSG00000083449, Gm13495, Arl5a, Gm23315, Gm13531,
Gm13533, Acvr1c, ENSMUSG00000087181, Fign, ENSMUSG00000081257, Stk39, Fastkd1, Mettl5, ENSMUSG00000085735, Rapgef4, ENSMUSG00000088302, Tfpi, Or9m1b, Or4c10b, Slc39a13, Arfgap2, Frey1, Accs, 2810002D19Rik, Ehf, Gm24644, Ano3, Lpcat4, Emc4, Rasgrp1,
ENSMUSG00000093368, ENSMUSG00000082029, Capn3, Sema6d, Myef2, Shc4, Secisbp2l, ENSMUSG00000103957, Adra2b, ENSMUSG00000093203, ENSMUSG00000109931, ENSMUSG00000087528, Itpa, Dnaaf9, Erv3, Gpcpd1, Chgb, Mcm8, Trmt6, ENSMUSG00000081450, Kat14, Pet117, Crnkl1, A930019D19Rik, Ccm2l,
Ncoa6, Gss, ENSMUSG00000085010, Spag4, ENSMUSG00000076231, ENSMUSG00000081751, ENSMUSG00000055494, Srsf6, Pkig, Zfp334, Prex1, Stau1, Ptgis, Gm11476, Ube2v1, Ripor3, Gm14236, Edn3, Psma7, Ss18l1, Mtg2, Slco4a1, Gm8826, Gm37421, Impa1,
Dnajc5b, Slc2a2, Actl6a, Gm43488, 4930594O21Rik, Spry1, Gm42922, Ankrd50, Gm38044, ENSMUSG00000104166, ENSMUSG00000065070, ENSMUSG00000102808, Gm20402, ENSMUSG00000085174, Supt20, Gpr171, P2ry12, Rap2b, Kcnab1, Gm18717, Gm25846, Pdgfc, ENSMUSG00000103695, Ctso, Tigd4
